Gene list: Enterocolitis
Species: Homo sapiens
Database: Harmonizome dataset DisGeNET Gene-Disease Associations
Description: An inflammation of the colon and small intestine. However, most conditions are either categorized as Enteritis (inflammation of the small intestine) or Colitis (inflammation of the large intestine). (Human Phenotype Ontology, HP_0004387)
Link: https://www.disgenet.org/browser/0/1/0/C0343387
Set type: disease
Association: gene-disease associations curated from genetic association studies
Measurement: genetic association by data aggregation from genome-wide association and other genetic association studies

Genes (41):
- ACAD8 (acyl-CoA dehydrogenase family member 8)
- ALOX5 (arachidonate 5-lipoxygenase)
- ATF4 (activating transcription factor 4)
- CCK (cholecystokinin)
- CDX1 (caudal type homeobox 1)
- CDX2 (caudal type homeobox 2)
- CSF3 (colony stimulating factor 3)
- CTLA4 (cytotoxic T-lymphocyte associated protein 4)
- CXCL8 (C-X-C motif chemokine ligand 8)
- EDNRB (endothelin receptor type B)
- FLT3 (fms related receptor tyrosine kinase 3)
- HLA-DOA (major histocompatibility complex, class II, DO alpha)
- HLA-DRB1 (major histocompatibility complex, class II, DR beta 1)
- ICAM1 (intercellular adhesion molecule 1)
- IGF1 (insulin like growth factor 1)
- IL10 (interleukin 10)
- IL10RA (interleukin 10 receptor subunit alpha)
- IL10RB (interleukin 10 receptor subunit beta)
- IL17A (interleukin 17A)
- IL18 (interleukin 18)
- IL1A (interleukin 1 alpha)
- IL1B (interleukin 1 beta)
- ITGB2 (integrin subunit beta 2)
- KLKB1 (kallikrein B1)
- MEFV (MEFV innate immunity regulator, pyrin)
- NLRC4 (NLR family CARD domain containing 4)
- NOD2 (nucleotide binding oligomerization domain containing 2)
- OPLAH (5-oxoprolinase, ATP-hydrolysing)
- RACK1 (receptor for activated C kinase 1)
- RBM45 (RNA binding motif protein 45)
- RET (ret proto-oncogene)
- SERPINA4 (serpin family A member 4)
- SLC22A4 (solute carrier family 22 member 4)
- SMUG1 (single-strand-selective monofunctional uracil-DNA glycosylase 1)
- SPI1 (Spi-1 proto-oncogene)
- SPINK6 (serine peptidase inhibitor Kazal type 6)
- STAT1 (signal transducer and activator of transcription 1)
- STX2 (syntaxin 2)
- TGFB1 (transforming growth factor beta 1)
- TTC7A (tetratricopeptide repeat domain 7A)
- VEGFA (vascular endothelial growth factor A)
